BMS-540215
Homo sapiens, DSigDB

Evidence: kinase inhibitor profiling, Kinome Scan panel

Targets (22):
- FLT4 (fms related receptor tyrosine kinase 4): Kd 56.0 nM
- FLT1 (fms related receptor tyrosine kinase 1): Kd 10.0 nM
- EPHA6 (EPH receptor A6): Kd 190.0 nM
- RET (ret proto-oncogene): Kd 390.0 nM; Kd 360.0 nM
- TNIK (TRAF2 and NCK interacting kinase): Kd 160.0 nM
- TEK (TEK receptor tyrosine kinase): Kd 440.0 nM
- PDGFRA (platelet derived growth factor receptor alpha): Kd 11.0 nM
- FGFR3 (fibroblast growth factor receptor 3): Kd 150.0 nM; Kd 160.0 nM
- FGFR1 (fibroblast growth factor receptor 1): Kd 99.0 nM
- MAP4K4 (mitogen-activated protein kinase kinase kinase kinase 4): Kd 590.0 nM
- STK35 (serine/threonine kinase 35): Kd 26.0 nM
- PDGFRB (platelet derived growth factor receptor beta): Kd 50.0 nM
- FGFR4 (fibroblast growth factor receptor 4): Kd 600.0 nM
- SLK (STE20 like kinase): Kd 170.0 nM
- KIT (KIT proto-oncogene, receptor tyrosine kinase): Kd 54.0 nM; Kd 35.0 nM; Kd 36.0 nM; Kd 17.0 nM
- DDR1 (discoidin domain receptor tyrosine kinase 1): Kd 160.0 nM
- ABL1 (ABL proto-oncogene 1, non-receptor tyrosine kinase): Kd 450.0 nM; Kd 640.0 nM; Kd 580.0 nM; Kd 390.0 nM
- KDR (kinase insert domain receptor): Kd 5.0 nM
- MINK1 (misshapen like kinase 1): Kd 310.0 nM
- FGFR2 (fibroblast growth factor receptor 2): Kd 110.0 nM
- MAP3K19 (mitogen-activated protein kinase kinase kinase 19): Kd 500.0 nM
- STK10 (serine/threonine kinase 10): Kd 220.0 nM
